microRNA set: Holliday junction resolvase complex (GO:0048476)
Species: Mus musculus
Database: miEAA, GO Annotations indirect mature

microRNAs (13):
- mmu-miR-467f
- mmu-miR-466q
- mmu-miR-6715-3p
- mmu-miR-6997-3p
- mmu-miR-149-5p
- mmu-miR-669c-3p
- mmu-miR-148b-3p
- mmu-miR-152-3p
- mmu-miR-181a-5p
- mmu-miR-148a-3p
- mmu-miR-3470b
- mmu-miR-128-3p
- mmu-miR-466f-3p
